hsa-miR-3074-5p
Homo sapiens, Harmonizome dataset TargetScan Predicted Nonconserved microRNA Targets

Link: http://www.targetscan.org/cgi-bin/targetscan/vert_70/targetscan.cgi?mirg=hsa-miR-3074-5p
Set type: microRNA
Association: target gene-microRNA associations predicted using nonconserved miRNA seed sequences
Measurement: association by computational motif search

Genes (646):
PREB, R3HDM1, GAD1, CDK13, ADAT2, RILPL2, TTLL6, DCK, PABIR1, CRIM1, CEPT1, CRLS1, ZNF37A, MYADML2, ZNF644, VPS35, PRAMEF19, LAYN, PHKB, THADA, CCDC7, LOC391003, TMEM59, DBX2, TNKS2,
ADGRF3, LY9, ZNF292, AGPAT3, DUSP11, MCM9, RCAN3, VTA1, CASKIN1, BCCIP, FAM149B1, STMN1, FAM3B, HPRT1, PCDHB12, OOSP2, NSRP1, RAPGEF6, COMMD4, CLUL1, HORMAD2, MZT1, RPAP3, ANO5, TSPAN31,
BMX, FOXC1, MET, PTPRZ1, TASP1, DSE, ZNF80, MACF1, ADSS1, NRM, TKFC, SYN3, LINC02902, PHLDA1, SYT13, UBE4A, TBC1D29P, DNAAF5, TMC8, CD9, ADHFE1, TMEM14EP, ERV3-1, RAB2A, PDE3A,
LINC02693, INTS6, TRIB2, WAC, FGFBP3, STARD9, KCNJ15, TAFA3, ADAMTS17, PAK3, CLHC1, ASPHD2, ST8SIA4, NF1, ANTXR2, HERC5, ITGAV, TMX4, SEC63, SLC26A9, GABRR1, MAN2B2, SACK1A, FCGR3B, HOXB4,
ZNF507, AKTIP, CNEP1R1, MYL10, RNF145, ZNF587B, RPAIN, RASEF, PRRC1, CYP7B1, STOML3, KLHL6, RIPK4, TESPA1, NEIL2, TRIP13, SNTB1, ECE2, LAX1, ZNF562, ACSBG1, MRPL15, ZNF671, ONECUT1, PALD1,
KCTD16, TMEM234, NR4A3, AS3MT, COL14A1, VWA3A, TMEM86A, TOX, RAB1A, MIR1915HG, MOK, SGCZ, MMAB, DUSP3, SRRM2, MGAT1, NIBAN1, KCNA6, RSBN1, PI4K2A, TMEM40, ZNF467, TNFAIP1, ATG5, OR12D3,
TNFSF8, RPL37, PCM1, MAB21L3, UPF2, RFLNB, ENTREP1, CHCHD5, TOR2A, SYNPO, ZFTRAF1, ZBTB9, DCAF1, PATE4, TXNDC15, ERAP2, PTK6, TET2, IL1RN, BCAS1, PPM1A, RP9, TMEM170A, F2RL2, PPP4R4,
RPL7L1, CALB2, ETV7, CYBRD1, ANKRD27, OPN3, VSIG4, MAGI1, PCDH20, DGKG, AP1S1, ANO9, YWHAZ, MED10, RALGAPA2, ARHGEF7, COL2A1, ACSM5, SLC35E2A, HIPK4, LEMD2, RAPGEFL1, AIMP1, CTNND2, DHRS3,
GYPC, TCIM, PAFAH1B2, TRA2B, ZNF514, MESD, RASSF2, DNAJB1, UBE2L6, UBE3A, BAHD1, PCDH12, TNNI1, PEG10, CRABP2, SGPP1, FHL1, PTPRJ, ATXN7L1, P2RY14, LOC401052, YES1, TMEM248, PMAIP1, ZBTB8A,
BLMH, FRAT1, SLC6A14, COL19A1, ANKRD29, CALHM1, BTBD9, CTSC, CEP120, MAGEA5P, FSTL4, LOC100533997, GBP6, EGLN3, TUBGCP2, MON2, ZNF397, THBS2, CEP15, POFUT1, ZNF207, DAPK2, ARMC7, JUN, XPR1,
TTPAL, ZHX1, DZANK1, LRRC4, ENAM, PRKACB, UPP2, NKAPL, PRDM9, GPN3, EDNRA, CCL5, ZXDA, PMVK, BRF1, SBF2, EVPLL, WSB2, TFF3, ZSCAN25, ANKRD54, UFM1, AKT3, PEX6, CNPY1,
RAVER2, ATG2B, CRHR2, ACTN2, LRRC8D, RHOV, ZC3H11D, POTEM, PLA2G5, MADD, TXLNB, ZRANB1, BMP2, TRIOBP, SCNN1B, PXYLP1, LDB3, IRAK4, POTEG, POTEH, ZNF24, RSAD1, IL4R, PLEKHG7, ALCAM,
ENOSF1, MXRA7, SPTBN5, RPA1, POLR2J, CACNA1D, SLC30A8, RNF220, NPY2R, RAB31, CPNE3, DDC, CACTIN, ATP6V1C2, INPP5D, CD80, TMEM263, KDM1B, THBS1, ZIK1, EIF5B, RGS2, SPDYE6, SLC25A30, ILF2,
TMEM174, CXCL12, LSM5, ATG14, NAPG, ELMO1, PCSK1, PLEKHM2, MEAF6, B3GNT8, SLAMF8, SMIM7, FAM229B, ARSD, ZNF792, AVPR2, DYNLT5, PAXIP1, SEMA3A, STXBP6, FOXI1, PATE3, PIP4K2A, ZNF510, NFRKB,
GPER1, ENTPD3, ZFYVE16, CDH8, AHCY, ARG2, RAB36, CELSR2, IL33R, RCC2, POTEA, UPF3B, CDHR1, NFATC2IP, KLK10, DCAF12L1, SLC10A7, SRGAP2, ANK3, COPS4, UBQLN4, FKBP7, NLRC3, MAPKAPK3, SLC25A40,
TFEC, LINC01587, TBX15, LETMD1, ARFGEF1, BORCS7, RAB6C, WDR77, NEK2, GGACT, NXPH3, SYNPO2, EEF1A1, WNK3, SLCO4C1, RAB17, HEATR4, TMCO4, SH2D4A, KPRP, SPDYE1, VPS53, NTRK2, SLC9A4, SPDYE5,
PSG1, PIGH, ZNF480, B3GNT3, RIOK2, SPDYE3, NPAP1, DMWD, GLIS3, CEP63, CDC25B, TRIM59, CAST, AMMECR1, SLC35E1, SLC38A1, CATIP, CDC37L1, WDR17, PKP1, GADD45A, C1orf116, H1-0, ARHGAP25, HNRNPL,
OLR1, TMC5, PROSER2, ABL2, SPATA2, MAP2, CHST7, NPHS1, F11, ZCCHC7, LILRA4, HLA-DOA, CYB5R1, BBS1, LINC01565, NIPBL, GLYATL1, CCDC152, FSD1L, LMX1B, TAP2, SPECC1L, UBXN8, SELENOI, NSF,
FZD7, SPRN, ZNF233, ARL11, IL18BP, NDOR1, MYPN, GCNA, ASPSCR1, MTURN, MLX, CA12, GPLD1, FGF14, CTSF, VPS26C, PKIA, CUL4A, WDR81, CDC42EP3, SHISA9, NDUFAF8, FBXO45, FBXO40, HSPBAP1,
HACD3, DHX35, AADAT, PRDM8, STYX, ANKRD20A3P, RRP1B, CNGB3, HTR7, NFATC4, FBXL2, TRIAP1, ANOS1, LEPROTL1, ZWINT, MR1, ROR1, PHKG2, OR10J1, GJC1, ZNF546, ICOSLG, ABHD17C, GPRASP3, ZNF662,
MICALL1, ASIC1, USP12, TIMP4, ARHGEF6, ADIPOR1, GPX6, SAV1, ABCG8, YAF2, ATRIP, PTP4A1, FOXD4L4, ANO1, TAF11, STAT2, KIT, FKBP3, TTC22, PDE4B, SH3D19, KDR, GCLC, GSTT1, FOXD4L5,
KRT79, TMEM218, COX15, PLA2R1, LY6S-AS1, ACSBG2, ZNF626, TFRC, EML2, RDH10, NRSN2, TMEM217, DNASE1, DDX20, TIMM8B, SEC24C, RASL11B, PPIA, NKTR, MUM1, SLC13A4, CRNN, DNALI1, CSMD2, FAM174B,
EIF3L, MCTP2, SLC5A9, GPR65, CTCFL, ELF5, SRL, PIGM, SOX2, ERVV-2, SLC25A24, JAM3, MOSMO, OXA1L, ARMH3, RHBDD1, FAM111B, PHOSPHO2-KLHL23, GHR, ZNF260, AQP1, DDX51, SLC6A20, BIN3, CALHM4,
MAP3K8, R3HDM2, IL1RAP, IL31, TM2D3, SORT1, GOLGA6L9, BCL2L2, TAT, TIPE2, HCN3, CAPN12, SMOC2, FMN1, MARF1, ZNF346, HTRA4, STPG4, KLHL23, NEMP1, LNPK, MX1, WNT3A, CMIP, LRP2,
ODF2, HEATR5A, CLEC7A, KCNMA1, TLL2, ERMAP, HSF5, MTPAP, HKDC1, CDH13, RGS12, KCTD11, CXCL2, COA7, LBH, VASH1, HLA-DPB1, MARCHF1, LDLRAD3, FAM178B, FTO, CUL3, RTN4, TC2N, ANKRD26,
RIPK1, ZNF200, UBXN7, ARNT, C1QTNF7, AP4M1, SLC19A2, GABARAPL1, CLASP2, UBE2QL1, STAC2, PDSS2, DCLRE1B, ZNF264, MGLL, RYK, ATP1A2, KRT73, ATP2B2, IVD, NR1H2
